# PMC1635984__F3

Organism: Homo sapiens
Source: Harmonizome dataset PFOCR Pathway Figure Associations 2023
Set type: pathway

MRNA expression levels in TGFBeta-treated T84 epithelial cells compared to control cell culture (Pathway Figure Optical Character Recognition, )

Genes (27):
AKT2, APC, CREBBP, CUL1, DVL2, EGF, EGFR, FGF1, FZD4, GRB10, GRB2, IGF1, IGF2, LEF1, MAPK1, NLK, PTEN, RBX1, RRAS, SKP1, SMAD4, SMAD7, SOS1, SOS2, TLE1,
WNT2, WNT4

Study: PMC1635984
Link: https://pfocr.wikipathways.org/figures/PMC1635984__F3.html
